Set: Leiomyomatosis familial
Species: Homo sapiens
Database: Enrichr library Rare Diseases AutoRIF Gene Lists
Set type: genes associated with a disease
Resource: https://amp.pharm.mssm.edu/geneshot/

Genes (59):
- ALK (ALK receptor tyrosine kinase)
- BAP1 (BRCA1 associated deubiquitinase 1)
- BRCA1 (BRCA1 DNA repair associated)
- BRCA2 (BRCA2 DNA repair associated)
- CARMIL2 (capping protein regulator and myosin 1 linker 2)
- CDC73 (cell division cycle 73)
- CGA (glycoprotein hormones, alpha polypeptide)
- COL4A1 (collagen type IV alpha 1 chain)
- COL4A2 (collagen type IV alpha 2 chain)
- COL4A3 (collagen type IV alpha 3 chain)
- COL4A4 (collagen type IV alpha 4 chain)
- COL4A5 (collagen type IV alpha 5 chain)
- COL4A6 (collagen type IV alpha 6 chain)
- COMT (catechol-O-methyltransferase)
- CYP17A1 (cytochrome P450 family 17 subfamily A member 1)
- DCC (DCC netrin 1 receptor)
- EXO1 (exonuclease 1)
- FAP (fibroblast activation protein alpha)
- FAU (FAU ubiquitin like and ribosomal protein S30 fusion)
- FH (fumarate hydratase)
- FLCN (folliculin)
- HIF1A (hypoxia inducible factor 1 subunit alpha)
- HMGA2 (high mobility group AT-hook 2)
- HOXB13 (homeobox B13)
- IDH1 (isocitrate dehydrogenase (NADP(+)) 1)
- ITCH (itchy E3 ubiquitin protein ligase)
- JDP2 (Jun dimerization protein 2)
- KLK2 (kallikrein related peptidase 2)
- KLK3 (kallikrein related peptidase 3)
- MAP1LC3C (microtubule associated protein 1 light chain 3 gamma)
- MMUT (methylmalonyl-CoA mutase)
- MSH2 (mutS homolog 2)
- MSMB (microseminoprotein beta)
- MTOR (mechanistic target of rapamycin kinase)
- MYC (MYC proto-oncogene, bHLH transcription factor)
- NDRG4 (NDRG family member 4)
- NODAL (nodal growth differentiation factor)
- OPN3 (opsin 3)
- PBRM1 (polybromo 1)
- PCNA (proliferating cell nuclear antigen)
- PDGFRB (platelet derived growth factor receptor beta)
- PGAM5 (PGAM family member 5, mitochondrial serine/threonine protein phosphatase)
- PGLS (6-phosphogluconolactonase)
- PLD5 (phospholipase D family member 5)
- PRCC (proline rich mitotic checkpoint control factor)
- PRKAR1A (protein kinase cAMP-dependent type I regulatory subunit alpha)
- PTEN (phosphatase and tensin homolog)
- RB1 (RB transcriptional corepressor 1)
- RGS7 (regulator of G protein signaling 7)
- SDHA (succinate dehydrogenase complex flavoprotein subunit A)
- SDHB (succinate dehydrogenase complex iron sulfur subunit B)
- SDHC (succinate dehydrogenase complex subunit C)
- SDHD (succinate dehydrogenase complex subunit D)
- SETD2 (SET domain containing 2, histone lysine methyltransferase)
- TET1 (tet methylcytosine dioxygenase 1)
- TGFB1 (transforming growth factor beta 1)
- TOP2A (DNA topoisomerase II alpha)
- TP53 (tumor protein p53)
- VHL (von Hippel-Lindau tumor suppressor)
